Organism: Danio rerio
Source: Alliance of Genome Resources disease annotations
Evidence codes: IEA electronic annotation

Associated genes (12):
- dock8 (dedicator of cytokinesis 8): implicated via orthology, IEA based on DOCK8 (Hsa)
- havcr2 (hepatitis A virus cellular receptor 2): implicated via orthology, IEA based on HAVCR2 (Hsa)
- ifngr1l (interferon gamma receptor 1-like): implicated via orthology, IEA based on IFNGR1 (Hsa)
- il13 (interleukin 13): implicated via orthology, IEA based on IL13 (Hsa)
- il4r.1 (interleukin 4 receptor, tandem duplicate 1): implicated via orthology, IEA based on IL4R (Hsa)
- im:7151449 (im:7151449): implicated via orthology, IEA based on CD46 (Hsa)
- pcdh1a (protocadherin 1a): implicated via orthology, IEA based on PCDH1 (Hsa)
- pcdh1b (protocadherin 1b): implicated via orthology, IEA based on PCDH1 (Hsa)
- plaua (plasminogen activator, urokinase a): implicated via orthology, IEA based on PLAU (Hsa)
- plaub (plasminogen activator, urokinase b): implicated via orthology, IEA based on PLAU (Hsa)
- stat4 (signal transducer and activator of transcription 4): implicated via orthology, IEA based on STAT4 (Hsa)
- xrcc1 (X-ray repair complementing 1): implicated via orthology, IEA based on XRCC1 (Hsa)

Further genes annotated to more specific terms (107):
il13ra2, nfkbiab, ifng1r, hbl4, apoea, tlr2, adam17a, zgc:101040, flt1, ccl20a.3, c3b.2, timd4, ccl27b, caspa, ngfa, si:cabz01093077.1, il17a/f3, mbl2, cldn23.1, gstt1b, tgfb1a, relb, cldn23l, mmp30, tap2t,
ms4a17a.11, gstp1.1, nr1i2, ntrk1, si:dkey-78a14.4, traf3ip2b, ccl20a.4, vegfaa, phf11, tap2c, cldn23.2, shoc2, stat6, sharpin, hbl1, vegfab, casp8, c3a.3, mmp9, tlr8a, tnfa, f2, hbl2, tgfb1b, gstt1a,
c3a.4, si:rp71-1f1.5, il13ra1, il21r.2, il17a/f1, si:dkey-78a14.5, il21r.1, il4, kdr, apoeb, ifng1, ngfra, havcr1, gstp1.2, tmem79a, bdnf, ccl27a, tnfb, gstm.2, sele, c3a.1, ccr11.1, gstm.1, cd40, tmem79b,
selp, ngfb, gzm3.2, wasla, ngfrb, vdrb, ccl20l, tlr4ba, nod1, traf3ip2a, tlr8b, zgc:103601, nots, nfkbiaa, waslb, tlr7, apoc1, nfkbiz, ccr2, tnfaip6, vdra, cldn1, ccl20b, c3b.1, cd28,
col6a4a, tap2a, c3a.6, adam17b, hnmt, shrprbck1r, c3a.2

Disease: contact dermatitis
A type of acute or chronic skin reaction in which sensitivity is manifested by reactivity to materials or substances coming in contact with the skin. It may involve allergic or non-allergic mechanisms.
Identifier: DOID:2773
Synonyms: contact dermatitides; contact dermatitis/eczema; Contact Eczema; contact hypersensitivities; Contact Hypersensitivity; Contact Sensitivities
Parent terms: is a dermatitis; is a Eczematous Skin Diseases
Child terms with annotated genes: allergic contact dermatitis (112); occupational dermatitis (5)
